GO term: response to sterol depletion
Species: Sus scrofa
Database: Gene Ontology annotations
Description: Any process that results in a change in state or activity of a cell or an organism (in terms of movement, secretion, enzyme production, gene expression, etc.) as a result of a stimulus indicating deprivation of sterols. Sterols are a group of steroids characterized by the presence of one or more hydroxyl groups and a hydrocarbon side-chain in the molecule.
Identifier: GO:0006991
Synonyms: sterol depletion response
Parent terms: is a response to stress
Child terms with annotated genes: cellular response to sterol depletion (6)
Aspect: biological process
Evidence codes: IEA electronic annotation

Genes annotated directly (1):
- PIP4P1 (phosphatidylinositol-4,5-bisphosphate 4-phosphatase 1): involved in, IEA

Further genes annotated to more specific terms (6):
- SCAP (SREBF chaperone)
- SREBF2 (sterol regulatory element binding transcription factor 2)
- INSIG1 (insulin induced gene 1)
- SREBF1 (sterol regulatory element binding transcription factor 1)
- INSIG2 (insulin induced gene 2)
- ERLIN2 (ER lipid raft associated 2)
